catalytic step 2 spliceosome
Homo sapiens, miEAA, miRPathDB GO Cellular component mature

microRNAs (23):
- hsa-let-7f-1-3p
- hsa-miR-1276
- hsa-miR-149-5p
- hsa-miR-15b-5p
- hsa-miR-16-5p
- hsa-miR-183-3p
- hsa-miR-18a-3p
- hsa-miR-193b-3p
- hsa-miR-2052
- hsa-miR-331-3p
- hsa-miR-361-5p
- hsa-miR-4452
- hsa-miR-450a-5p
- hsa-miR-4743-5p
- hsa-miR-484
- hsa-miR-580-5p
- hsa-miR-615-3p
- hsa-miR-649
- hsa-miR-7-1-3p
- hsa-miR-7-2-3p
- hsa-miR-744-5p
- hsa-miR-7843-3p
- hsa-miR-877-3p
